Organism: Arabidopsis thaliana
Source: Plant Cistrome DAP-seq (O'Malley et al. 2016) (part 2 of 3)
Assay: DAP-seq on native, methylated leaf genomic DNA
Peaks: 19546
Target rule: peak summit from 1,000 bp upstream to 200 bp downstream of the gene start

Genes with a peak near their start, continued:
AT3G04600, AT3G04650, AT3G04732, AT3G04780, AT3G04854, AT3G04890, AT3G04920, AT3G04970, AT3G05130, AT3G05170, AT3G05180, AT3G05190, AT3G05300, AT3G05390, AT3G05400, AT3G05470, AT3G05500, AT3G05510, AT3G05540, AT3G05545, AT3G05550, AT3G05570, AT3G05620, AT3G05640, AT3G05685,
AT3G05725, AT3G05810, AT3G05835, AT3G05937, AT3G05980, AT3G05990, AT3G06035, AT3G06040, AT3G06070, AT3G06142, AT3G06145, AT3G06150, AT3G06160, AT3G06170, AT3G06320, AT3G06390, AT3G06440, AT3G06450, AT3G06455, AT3G06460, AT3G06470, AT3G06545, AT3G06590, AT3G06640, AT3G06690,
AT3G06710, AT3G06770, AT3G06778, AT3G06890, AT3G06895, AT3G06962, AT3G07000, AT3G07010, AT3G07025, AT3G07090, AT3G07115, AT3G07120, AT3G07200, AT3G07290, AT3G07300, AT3G07320, AT3G07340, AT3G07350, AT3G07440, AT3G07470, AT3G07480, AT3G07620, AT3G07660, AT3G07750, AT3G07790,
AT3G07820, AT3G07830, AT3G07850, AT3G07860, AT3G07870, AT3G07910, AT3G08530, AT3G08610, AT3G08620, AT3G08630, AT3G08636, AT3G08640, AT3G08670, AT3G08790, AT3G08810, AT3G08820, AT3G08880, AT3G08890, AT3G08910, AT3G08920, AT3G08930, AT3G08960, AT3G09030, AT3G09060, AT3G09100,
AT3G09120, AT3G09190, AT3G09250, AT3G09310, AT3G09360, AT3G09380, AT3G09405, AT3G09410, AT3G09430, AT3G09440, AT3G09505, AT3G09550, AT3G09580, AT3G09585, AT3G09590, AT3G09620, AT3G09630, AT3G09690, AT3G09750, AT3G09860, AT3G09870, AT3G09890, AT3G09980, AT3G10030, AT3G10060,
AT3G10120, AT3G10180, AT3G10190, AT3G10350, AT3G10439, AT3G10440, AT3G10526, AT3G10680, AT3G10720, AT3G10810, AT3G10860, AT3G10930, AT3G10986, AT3G11100, AT3G11120, AT3G11130, AT3G11150, AT3G11165, AT3G11180, AT3G11280, AT3G11285, AT3G11325, AT3G11402, AT3G11405, AT3G11450,
AT3G11460, AT3G11500, AT3G11505, AT3G11560, AT3G11591, AT3G11740, AT3G11780, AT3G11800, AT3G11890, AT3G11930, AT3G12030, AT3G12290, AT3G12350, AT3G12460, AT3G12470, AT3G12502, AT3G12545, AT3G12710, AT3G12950, AT3G13020, AT3G13061, AT3G13140, AT3G13150, AT3G13175, AT3G13227,
AT3G13277, AT3G13280, AT3G13310, AT3G13335, AT3G13500, AT3G13580, AT3G13594, AT3G13610, AT3G13686, AT3G13700, AT3G13740, AT3G13760, AT3G13800, AT3G13840, AT3G13845, AT3G13880, AT3G13882, AT3G13910, AT3G14060, AT3G14120, AT3G14160, AT3G14200, AT3G14220, AT3G14320, AT3G14390,
AT3G14430, AT3G14431, AT3G14480, AT3G14560, AT3G14670, AT3G14820, AT3G14870, AT3G14880, AT3G14890, AT3G15010, AT3G15055, AT3G15180, AT3G15200, AT3G15240, AT3G15251, AT3G15260, AT3G15280, AT3G15290, AT3G15357, AT3G15395, AT3G15480, AT3G15520, AT3G15548, AT3G15570, AT3G15630,
AT3G15670, AT3G15710, AT3G15780, AT3G15830, AT3G15940, AT3G16010, AT3G16117, AT3G16120, AT3G16200, AT3G16300, AT3G16350, AT3G16530, AT3G16552, AT3G16680, AT3G16710, AT3G16750, AT3G16800, AT3G16840, AT3G16850, AT3G17020, AT3G17080, AT3G17120, AT3G17130, AT3G17140, AT3G17150,
AT3G17365, AT3G17400, AT3G17430, AT3G17450, AT3G17460, AT3G17640, AT3G17675, AT3G17710, AT3G17712, AT3G17720, AT3G17770, AT3G17780, AT3G17800, AT3G17920, AT3G18150, AT3G18190, AT3G18210, AT3G18215, AT3G18230, AT3G18250, AT3G18282, AT3G18310, AT3G18360, AT3G18362, AT3G18410,
AT3G18535, AT3G18570, AT3G18620, AT3G18670, AT3G18680, AT3G18870, AT3G18880, AT3G18950, AT3G18952, AT3G19200, AT3G19274, AT3G19300, AT3G19310, AT3G19340, AT3G19370, AT3G19470, AT3G19500, AT3G19508, AT3G19520, AT3G19560, AT3G19630, AT3G19680, AT3G19740, AT3G19780, AT3G19910,
AT3G19920, AT3G19940, AT3G19970, AT3G19990, AT3G20340, AT3G20390, AT3G20430, AT3G20530, AT3G20555, AT3G20710, AT3G20720, AT3G20966, AT3G21130, AT3G21215, AT3G21295, AT3G21360, AT3G21460, AT3G21570, AT3G21600, AT3G21660, AT3G21755, AT3G21781, AT3G21790, AT3G21900, AT3G21945,
AT3G21950, AT3G22057, AT3G22070, AT3G22080, AT3G22121, AT3G22180, AT3G22421, AT3G22510, AT3G22540, AT3G22600, AT3G22620, AT3G22670, AT3G22850, AT3G22980, AT3G23090, AT3G23171, AT3G23300, AT3G23420, AT3G23460, AT3G23570, AT3G23660, AT3G23700, AT3G23750, AT3G23760, AT3G23770,
AT3G23940, AT3G24030, AT3G24040, AT3G24060, AT3G24068, AT3G24150, AT3G24180, AT3G24190, AT3G24200, AT3G24480, AT3G24490, AT3G24518, AT3G24530, AT3G24570, AT3G24580, AT3G24600, AT3G24612, AT3G24614, AT3G24615, AT3G24640, AT3G24710, AT3G24780, AT3G24840, AT3G24850, AT3G24860,
AT3G25030, AT3G25060, AT3G25150, AT3G25210, AT3G25221, AT3G25233, AT3G25400, AT3G25490, AT3G25573, AT3G25577, AT3G25580, AT3G25640, AT3G25715, AT3G25716, AT3G25727, AT3G25805, AT3G25855, AT3G25880, AT3G25990, AT3G26080, AT3G26110, AT3G26115, AT3G26130, AT3G26235, AT3G26470,
AT3G26580, AT3G26590, AT3G26610, AT3G26612, AT3G26700, AT3G26720, AT3G26730, AT3G26782, AT3G26930, AT3G26950, AT3G27025, AT3G27110, AT3G27120, AT3G27130, AT3G27180, AT3G27220, AT3G27230, AT3G27320, AT3G27416, AT3G27420, AT3G27520, AT3G27570, AT3G27610, AT3G27630, AT3G27640,
AT3G27680, AT3G27865, AT3G27870, AT3G28140, AT3G28216, AT3G28310, AT3G28321, AT3G28330, AT3G28430, AT3G28510, AT3G28600, AT3G28610, AT3G28695, AT3G28700, AT3G28980, AT3G29034, AT3G29060, AT3G29075, AT3G29240, AT3G29255, AT3G29300, AT3G29305, AT3G29310, AT3G29330, AT3G29580,
AT3G29644, AT3G29800, AT3G30460, AT3G30841, AT3G31068, AT3G31430, AT3G36659, AT3G41761, AT3G42148, AT3G42150, AT3G42180, AT3G42660, AT3G43220, AT3G43240, AT3G43583, AT3G43610, AT3G43840, AT3G44010, AT3G44091, AT3G44140, AT3G44280, AT3G44380, AT3G44400, AT3G44428, AT3G44620,
AT3G44704, AT3G44755, AT3G44798, AT3G44800, AT3G44830, AT3G44840, AT3G44850, AT3G44950, AT3G44970, AT3G45040, AT3G45050, AT3G45245, AT3G45310, AT3G45330, AT3G45420, AT3G45443, AT3G45470, AT3G45500, AT3G45638, AT3G45740, AT3G45760, AT3G45770, AT3G45820, AT3G45830, AT3G45880,
AT3G45965, AT3G46050, AT3G46070, AT3G46300, AT3G46310, AT3G46430, AT3G46570, AT3G46630, AT3G46720, AT3G46730, AT3G46750, AT3G46800, AT3G46990, AT3G47030, AT3G47070, AT3G47341, AT3G47480, AT3G47490, AT3G47800, AT3G47830, AT3G47840, AT3G48020, AT3G48120, AT3G48237, AT3G48240,
AT3G48425, AT3G48450, AT3G48460, AT3G48510, AT3G48550, AT3G48600, AT3G48660, AT3G48800, AT3G48810, AT3G48880, AT3G48940, AT3G49140, AT3G49200, AT3G49230, AT3G49310, AT3G49350, AT3G49370, AT3G49400, AT3G49410, AT3G49490, AT3G49640, AT3G49645, AT3G49650, AT3G49725, AT3G49796,
AT3G49830, AT3G49880, AT3G49925, AT3G49970, AT3G49990, AT3G50090, AT3G50140, AT3G50160, AT3G50180, AT3G50230, AT3G50270, AT3G50337, AT3G50370, AT3G50400, AT3G50650, AT3G50651, AT3G50682, AT3G50790, AT3G50835, AT3G50845, AT3G50850, AT3G50860, AT3G50895, AT3G50910, AT3G50925,
AT3G51090, AT3G51130, AT3G51220, AT3G51265, AT3G51270, AT3G51330, AT3G51390, AT3G51500, AT3G51510, AT3G51660, AT3G51670, AT3G51750, AT3G51915, AT3G51940, AT3G51980, AT3G52060, AT3G52070, AT3G52072, AT3G52105, AT3G52260, AT3G52285, AT3G52390, AT3G52470, AT3G52561, AT3G52610,
AT3G52680, AT3G52765, AT3G52790, AT3G52860, AT3G52905, AT3G52960, AT3G53140, AT3G53170, AT3G53294, AT3G53360, AT3G53370, AT3G53400, AT3G53402, AT3G53470, AT3G53600, AT3G53640, AT3G53650, AT3G53668, AT3G53670, AT3G53690, AT3G53820, AT3G53830, AT3G53890, AT3G53970, AT3G53980,
AT3G53990, AT3G54000, AT3G54100, AT3G54130, AT3G54190, AT3G54200, AT3G54250, AT3G54360, AT3G54363, AT3G54366, AT3G54400, AT3G54510, AT3G54550, AT3G54625, AT3G54630, AT3G54802, AT3G54804, AT3G54910, AT3G54940, AT3G55070, AT3G55140, AT3G55350, AT3G55390, AT3G55420, AT3G55430,
AT3G55470, AT3G55570, AT3G55573, AT3G55680, AT3G55690, AT3G55720, AT3G55780, AT3G55790, AT3G55795, AT3G55840, AT3G55870, AT3G55920, AT3G55930, AT3G55940, AT3G56020, AT3G56050, AT3G56120, AT3G56260, AT3G56270, AT3G56420, AT3G56470, AT3G56510, AT3G56590, AT3G56600, AT3G56610,
AT3G56740, AT3G56790, AT3G56830, AT3G57010, AT3G57157, AT3G57210, AT3G57310, AT3G57320, AT3G57340, AT3G57450, AT3G57470, AT3G57480, AT3G57490, AT3G57540, AT3G57570, AT3G57700, AT3G57780, AT3G57790, AT3G57980, AT3G58110, AT3G58140, AT3G58150, AT3G58210, AT3G58240, AT3G58270,
AT3G58280, AT3G58360, AT3G58380, AT3G58440, AT3G58450, AT3G58470, AT3G58480, AT3G58630, AT3G58660, AT3G58676, AT3G58980, AT3G59052, AT3G59068, AT3G59250, AT3G59260, AT3G59300, AT3G59340, AT3G59350, AT3G59630, AT3G59640, AT3G59830, AT3G59890, AT3G59980, AT3G60070, AT3G60075,
AT3G60080, AT3G60090, AT3G60200, AT3G60245, AT3G60270, AT3G60290, AT3G60320, AT3G60410, AT3G60480, AT3G60540, AT3G60647, AT3G60650, AT3G60730, AT3G60750, AT3G60760, AT3G60780, AT3G60805, AT3G60810, AT3G60897, AT3G60960, AT3G60980, AT3G61010, AT3G61080, AT3G61200, AT3G61260,
AT3G61300, AT3G61310, AT3G61320, AT3G61420, AT3G61540, AT3G61560, AT3G61571, AT3G61660, AT3G61720, AT3G61750, AT3G61755, AT3G61770, AT3G61800, AT3G61810, AT3G61825, AT3G61826, AT3G61827, AT3G61829, AT3G62000, AT3G62120, AT3G62200, AT3G62450, AT3G62528, AT3G62530, AT3G62620,
AT3G62710, AT3G62810, AT3G62820, AT3G62850, AT3G62890, AT3G62907, AT3G62920, AT3G62950, AT3G63020, AT3G63070, AT3G63270, AT3G63340, AT3G63360, AT3G63480, AT4G00005, AT4G00040, AT4G00160, AT4G00165, AT4G00342, AT4G00467, AT4G00500, AT4G00520, AT4G00525, AT4G00560, AT4G00590,
AT4G00670, AT4G00750, AT4G00752, AT4G00840, AT4G00870, AT4G00872, AT4G00893, AT4G00895, AT4G00905, AT4G01000, AT4G01023, AT4G01040, AT4G01130, AT4G01140, AT4G01200, AT4G01270, AT4G01310, AT4G01350, AT4G01400, AT4G01410, AT4G01610, AT4G01700, AT4G01703, AT4G01810, AT4G01860,
AT4G01865, AT4G01870, AT4G01910, AT4G01915, AT4G01925, AT4G01960, AT4G01985, AT4G02040, AT4G02160, AT4G02200, AT4G02250, AT4G02320, AT4G02360, AT4G02370, AT4G02420, AT4G02555, AT4G02650, AT4G02655, AT4G02725, AT4G02760, AT4G02820, AT4G02940, AT4G03100, AT4G03120, AT4G03175,
AT4G03180, AT4G03295, AT4G03298, AT4G03460, AT4G03480, AT4G03565, AT4G03610, AT4G04221, AT4G04223, AT4G04680, AT4G04760, AT4G04925, AT4G05090, AT4G05270, AT4G05460, AT4G06534, AT4G06599, AT4G06744, AT4G07390, AT4G07950, AT4G07965, AT4G08170, AT4G08310, AT4G08330, AT4G08455,
AT4G08460, AT4G08540, AT4G08555, AT4G08580, AT4G08780, AT4G08867, AT4G09060, AT4G09120, AT4G09150, AT4G09160, AT4G09340, AT4G09520, AT4G09560, AT4G09580, AT4G09587, AT4G09640, AT4G09649, AT4G09690, AT4G09830, AT4G09870, AT4G09920, AT4G10030, AT4G10130, AT4G10140, AT4G10190,
AT4G10270, AT4G10330, AT4G10390, AT4G10620, AT4G10630, AT4G10740, AT4G10750, AT4G10815, AT4G10820, AT4G10940, AT4G10950, AT4G11040, AT4G11180, AT4G11190, AT4G11270, AT4G11340, AT4G11440, AT4G11745, AT4G11790, AT4G11845, AT4G11870, AT4G11876, AT4G11911, AT4G12005, AT4G12065,
AT4G12090, AT4G12170, AT4G12240, AT4G12290, AT4G12540, AT4G12600, AT4G12650, AT4G12680, AT4G12731, AT4G12735, AT4G12820, AT4G12825, AT4G12890, AT4G13110, AT4G13130, AT4G13170, AT4G13245, AT4G13440, AT4G13500, AT4G13550, AT4G13590, AT4G13615, AT4G13630, AT4G13720, AT4G13820,
AT4G13840, AT4G13860, AT4G13955, AT4G13990, AT4G14000, AT4G14060, AT4G14090, AT4G14096, AT4G14100, AT4G14120, AT4G14240, AT4G14260, AT4G14270, AT4G14280, AT4G14290, AT4G14300, AT4G14320, AT4G14330, AT4G14342, AT4G14345, AT4G14360, AT4G14490, AT4G14500, AT4G14530, AT4G14695,
AT4G14730, AT4G14740, AT4G14805, AT4G14810, AT4G14820, AT4G14840, AT4G14920, AT4G15010, AT4G15020, AT4G15120, AT4G15260, AT4G15460, AT4G15520, AT4G15680, AT4G15750, AT4G15820, AT4G15830, AT4G15840, AT4G15885, AT4G15890, AT4G15940, AT4G15970, AT4G15980, AT4G16000, AT4G16008,
AT4G16040, AT4G16060, AT4G16140, AT4G16190, AT4G16200, AT4G16240, AT4G16270, AT4G16380, AT4G16490, AT4G16500, AT4G16510, AT4G16630, AT4G16650, AT4G16695, AT4G16748, AT4G16790, AT4G16855, AT4G16900, AT4G16915, AT4G16940, AT4G16970, AT4G16980, AT4G17010, AT4G17100, AT4G17140,
AT4G17180, AT4G17260, AT4G17350, AT4G17420, AT4G17430, AT4G17453, AT4G17540, AT4G17560, AT4G17610, AT4G17612, AT4G17718, AT4G17720, AT4G17760, AT4G17920, AT4G17930, AT4G18030, AT4G18100, AT4G18280, AT4G18460, AT4G18465, AT4G18500, AT4G18520, AT4G18530, AT4G18680, AT4G18940,
AT4G18950, AT4G18970, AT4G18975, AT4G19130, AT4G19140, AT4G19150, AT4G19180, AT4G19191, AT4G19240, AT4G19380, AT4G19390, AT4G19400, AT4G19410, AT4G19430, AT4G19550, AT4G19670, AT4G19720, AT4G19830, AT4G19890, AT4G20030, AT4G20080, AT4G20190, AT4G20210, AT4G20220, AT4G20290,
AT4G20690, AT4G20760, AT4G20830, AT4G20840, AT4G21010, AT4G21020, AT4G21060, AT4G21140, AT4G21460, AT4G21520, AT4G21570, AT4G21580, AT4G21660, AT4G21740, AT4G21820, AT4G21890, AT4G21903, AT4G21926, AT4G21950, AT4G22120, AT4G22165, AT4G22290, AT4G22350, AT4G22360, AT4G22380,
AT4G22460, AT4G22470, AT4G22490, AT4G22530, AT4G22580, AT4G22635, AT4G22740, AT4G22758, AT4G22800, AT4G22810, AT4G23030, AT4G23080, AT4G23205, AT4G23330, AT4G23420, AT4G23500, AT4G23540, AT4G23730, AT4G23760, AT4G23780, AT4G23820, AT4G23840, AT4G23910, AT4G23930, AT4G23950,
AT4G24025, AT4G24030, AT4G24070, AT4G24090, AT4G24130, AT4G24170, AT4G24204, AT4G24231, AT4G24320, AT4G24350, AT4G24370, AT4G24380, AT4G24440, AT4G24550, AT4G24590, AT4G24790, AT4G24805, AT4G24820, AT4G24830, AT4G25020, AT4G25030, AT4G25070, AT4G25150, AT4G25170, AT4G25210,
AT4G25290, AT4G25300, AT4G25386, AT4G25390, AT4G25550, AT4G25580, AT4G25635, AT4G25660, AT4G25707, AT4G25719, AT4G25790, AT4G25930, AT4G26005, AT4G26040, AT4G26055, AT4G26120, AT4G26225, AT4G26240, AT4G26340, AT4G26480, AT4G26540, AT4G26675, AT4G26680, AT4G26810, AT4G26860,
AT4G26880, AT4G26980, AT4G27020, AT4G27270, AT4G27350, AT4G27360, AT4G27560, AT4G27585, AT4G27640, AT4G27657, AT4G27720, AT4G27740, AT4G27790, AT4G27840, AT4G28005, AT4G28010, AT4G28020, AT4G28140, AT4G28160, AT4G28230, AT4G28260, AT4G28310, AT4G28350, AT4G28405, AT4G28410,
AT4G28550, AT4G28703, AT4G28706, AT4G28920, AT4G28930, AT4G28990, AT4G29000, AT4G29070, AT4G29090, AT4G29120, AT4G29250, AT4G29260, AT4G29270, AT4G29310, AT4G29360, AT4G29390, AT4G29400, AT4G29410, AT4G29415, AT4G29440, AT4G29480, AT4G29490, AT4G29560, AT4G29570, AT4G29610,
AT4G29620, AT4G29630, AT4G29640, AT4G29690, AT4G29700, AT4G29735, AT4G29780, AT4G29870, AT4G29980, AT4G30040, AT4G30097, AT4G30100, AT4G30150, AT4G30240, AT4G30390, AT4G30460, AT4G30570, AT4G30600, AT4G30650, AT4G30760, AT4G30780, AT4G30825, AT4G30830, AT4G30845, AT4G31010,
AT4G31110, AT4G31130, AT4G31270, AT4G31290, AT4G31340, AT4G31420, AT4G31430, AT4G31460, AT4G31470, AT4G31480, AT4G31570, AT4G31620, AT4G31760, AT4G31830, AT4G31875, AT4G32250, AT4G32272, AT4G32340, AT4G32342, AT4G32350, AT4G32390, AT4G32605, AT4G32640, AT4G32670, AT4G32700,
AT4G32870, AT4G32924, AT4G32930, AT4G33060, AT4G33070, AT4G33130, AT4G33140, AT4G33280, AT4G33355, AT4G33370, AT4G33380, AT4G33467, AT4G33500, AT4G33560, AT4G33660, AT4G33666, AT4G33865, AT4G33905, AT4G33930, AT4G33945, AT4G33960, AT4G34090, AT4G34215, AT4G34220, AT4G34265,
AT4G34272, AT4G34300, AT4G34310, AT4G34412, AT4G34415, AT4G34450, AT4G34480, AT4G34540, AT4G34880, AT4G34960, AT4G34975, AT4G35025, AT4G35030, AT4G35220, AT4G35320, AT4G35335, AT4G35720, AT4G35725, AT4G35730, AT4G35750, AT4G35820, AT4G35910, AT4G35985, AT4G36010, AT4G36050,
AT4G36052, AT4G36090, AT4G36105, AT4G36210, AT4G36245, AT4G36268, AT4G36390, AT4G36440, AT4G36510, AT4G36550, AT4G36580, AT4G36600, AT4G36660, AT4G36750, AT4G36808, AT4G36840, AT4G36945, AT4G36960, AT4G37170, AT4G37190, AT4G37230, AT4G37280, AT4G37380, AT4G37409, AT4G37445,
AT4G37550, AT4G37660, AT4G37700, AT4G37810, AT4G37895, AT4G37900, AT4G38030, AT4G38040, AT4G38050, AT4G38052, AT4G38080, AT4G38090, AT4G38092, AT4G38120, AT4G38140, AT4G38150, AT4G38215, AT4G38225, AT4G38250, AT4G38260, AT4G38401, AT4G38405, AT4G38410, AT4G38480, AT4G38552,
AT4G38560, AT4G38640, AT4G38650, AT4G38760, AT4G38780, AT4G38790, AT4G38810, AT4G38820, AT4G38940, AT4G39040, AT4G39170, AT4G39240, AT4G39345, AT4G39360, AT4G39404, AT4G39470, AT4G39520, AT4G39560, AT4G39570, AT4G39580, AT4G39675, AT4G39690, AT4G39700, AT4G39720, AT4G39745,
AT4G39753, AT4G39795, AT4G39810, AT4G39820, AT4G39838, AT4G39840, AT4G39860, AT4G39880, AT4G39930, AT4G39952, AT4G40050, AT4G40065, AT4G40070, AT5G01010, AT5G01070, AT5G01150, AT5G01170, AT5G01175, AT5G01200, AT5G01230, AT5G01280, AT5G01290, AT5G01320, AT5G01595, AT5G01650,
AT5G01670, AT5G01710, AT5G01712, AT5G01740, AT5G01780, AT5G01790, AT5G01800, AT5G01881, AT5G01910, AT5G01970, AT5G01980, AT5G02021, AT5G02060, AT5G02090, AT5G02220, AT5G02280, AT5G02385, AT5G02450, AT5G02570, AT5G02610, AT5G02615, AT5G02650, AT5G02815, AT5G02830, AT5G02870,
AT5G02890, AT5G02960, AT5G03000, AT5G03030, AT5G03100, AT5G03110, AT5G03180, AT5G03204, AT5G03430, AT5G03460, AT5G03480, AT5G03490, AT5G03660, AT5G03810, AT5G03837, AT5G03890, AT5G03930, AT5G03980, AT5G03990, AT5G04000, AT5G04160, AT5G04170, AT5G04250, AT5G04480, AT5G04520,
AT5G04610, AT5G04670, AT5G04710, AT5G04810, AT5G04885, AT5G04910, AT5G05100, AT5G05180, AT5G05190, AT5G05220, AT5G05240, AT5G05280, AT5G05282, AT5G05300, AT5G05310, AT5G05330, AT5G05370, AT5G05450, AT5G05550, AT5G05570, AT5G05670, AT5G05750, AT5G05790, AT5G05800, AT5G05965,
AT5G06060, AT5G06165, AT5G06210, AT5G06280, AT5G06330, AT5G06360, AT5G06440, AT5G06480, AT5G06490, AT5G06570, AT5G06700, AT5G06750, AT5G06755, AT5G06790, AT5G06810, AT5G06830, AT5G06865, AT5G06930, AT5G07030, AT5G07135, AT5G07140, AT5G07152, AT5G07310, AT5G07315, AT5G07340,
AT5G07570, AT5G07590, AT5G07650, AT5G07760, AT5G07770, AT5G07810, AT5G07910, AT5G07950, AT5G07960, AT5G08050, AT5G08090, AT5G08200, AT5G08230, AT5G08270, AT5G08315, AT5G08320, AT5G08360, AT5G08390, AT5G08415, AT5G08420, AT5G08535, AT5G08650, AT5G08660, AT5G08770, AT5G08780,
AT5G09310, AT5G09380, AT5G09390, AT5G09445, AT5G09540, AT5G09560, AT5G09770, AT5G09800, AT5G09830, AT5G09840, AT5G09890, AT5G09975, AT5G09976, AT5G10010, AT5G10110, AT5G10120, AT5G10130, AT5G10290, AT5G10320, AT5G10350, AT5G10410, AT5G10620, AT5G10680, AT5G10690, AT5G10695,
AT5G10700, AT5G10710, AT5G10730, AT5G10820, AT5G10880, AT5G10900, AT5G10910, AT5G10920, AT5G10946, AT5G10980, AT5G11000, AT5G11090, AT5G11225, AT5G11230, AT5G11240, AT5G11325, AT5G11416, AT5G11425, AT5G11570, AT5G11580, AT5G11620, AT5G11650, AT5G11720, AT5G11770, AT5G11810,
AT5G11840, AT5G11850, AT5G11900, AT5G11930, AT5G11960, AT5G11970, AT5G11980, AT5G12000, AT5G12040, AT5G12100, AT5G12240, AT5G12270, AT5G12470, AT5G13030, AT5G13070, AT5G13200, AT5G13210, AT5G13260, AT5G13340, AT5G13350, AT5G13370, AT5G13500, AT5G13560, AT5G13830, AT5G13845,
AT5G13970, AT5G13980, AT5G14011, AT5G14020, AT5G14030, AT5G14050, AT5G14105, AT5G14210, AT5G14230, AT5G14360, AT5G14370, AT5G14440, AT5G14450, AT5G14520, AT5G14540, AT5G14580, AT5G14590, AT5G14600, AT5G14602, AT5G14680, AT5G14720, AT5G14850, AT5G14860, AT5G14890, AT5G14970,
AT5G14980, AT5G14990, AT5G15040, AT5G15060, AT5G15070, AT5G15140, AT5G15190, AT5G15280, AT5G15300, AT5G15400, AT5G15500, AT5G15510, AT5G15520, AT5G15581, AT5G15610, AT5G15660, AT5G15740, AT5G15750, AT5G15820, AT5G15870, AT5G15880, AT5G15910, AT5G16010, AT5G16100, AT5G16210,
AT5G16220, AT5G16235, AT5G16280, AT5G16360, AT5G16550, AT5G16650, AT5G16810, AT5G16860, AT5G16890, AT5G16990, AT5G17040, AT5G17070, AT5G17150, AT5G17262, AT5G17270, AT5G17350, AT5G17360, AT5G17380, AT5G17390, AT5G17460, AT5G17540, AT5G17660, AT5G17670, AT5G17830, AT5G17980,
AT5G18180, AT5G18190, AT5G18200, AT5G18210, AT5G18220, AT5G18260, AT5G18310, AT5G18360, AT5G18400, AT5G18404, AT5G18590, AT5G18630, AT5G18700, AT5G18850, AT5G19025, AT5G19030, AT5G19050, AT5G19060, AT5G19100, AT5G19110, AT5G19120, AT5G19290, AT5G19300, AT5G19370, AT5G19420,
AT5G19440, AT5G19480, AT5G19540, AT5G19740, AT5G19840, AT5G19850, AT5G19875, AT5G19900, AT5G19940, AT5G19950, AT5G19960, AT5G19970, AT5G20050, AT5G20060, AT5G20090, AT5G20110, AT5G20160, AT5G20190, AT5G20220, AT5G20225, AT5G20550, AT5G20580, AT5G20660, AT5G20670, AT5G20740,
AT5G20790, AT5G20890, AT5G20950, AT5G21020, AT5G21080, AT5G21090, AT5G21100, AT5G21125, AT5G21222, AT5G21378, AT5G21970, AT5G22070, AT5G22080, AT5G22090, AT5G22140, AT5G22150, AT5G22180, AT5G22190, AT5G22320, AT5G22490, AT5G22580, AT5G22620, AT5G22730, AT5G22760, AT5G22780,
AT5G22794, AT5G22820, AT5G22840, AT5G22870, AT5G22875, AT5G22970, AT5G23027, AT5G23110, AT5G23330, AT5G23360, AT5G23430, AT5G23470, AT5G23520, AT5G23535, AT5G23590, AT5G23600, AT5G23610, AT5G23850, AT5G23920, AT5G23950, AT5G24000, AT5G24010, AT5G24155, AT5G24165, AT5G24340,
AT5G24350, AT5G24430, AT5G24450, AT5G24460, AT5G24500, AT5G24570, AT5G24580, AT5G24640, AT5G24650, AT5G24740, AT5G24760, AT5G24970, AT5G24980, AT5G24990, AT5G25070, AT5G25080, AT5G25360, AT5G25400, AT5G25470, AT5G25570, AT5G25585, AT5G25600, AT5G25640, AT5G25750, AT5G25752,
AT5G25754, AT5G25790, AT5G25800, AT5G25960, AT5G26090, AT5G26180, AT5G26220, AT5G26260, AT5G26330, AT5G26600, AT5G26680, AT5G26690, AT5G26700, AT5G26830, AT5G27120, AT5G27370, AT5G27390, AT5G27400, AT5G27410, AT5G27460, AT5G27470, AT5G27510, AT5G27650, AT5G27860, AT5G27870,
AT5G27980, AT5G27990, AT5G28040, AT5G28442, AT5G28830, AT5G32450, AT5G32470, AT5G33280, AT5G34780, AT5G35100, AT5G35160, AT5G35180, AT5G35510, AT5G35631, AT5G35640, AT5G35698, AT5G35810, AT5G35830, AT5G35870, AT5G35930, AT5G35960, AT5G37050, AT5G37070, AT5G37130, AT5G37170,
AT5G37290, AT5G37440, AT5G37470, AT5G37480, AT5G37530, AT5G37540, AT5G37550, AT5G37750, AT5G37840, AT5G38130, AT5G38155, AT5G38197, AT5G38240, AT5G38314, AT5G38340, AT5G38520, AT5G38650, AT5G38670, AT5G38710, AT5G38720, AT5G38730, AT5G38820, AT5G38910, AT5G38980, AT5G39000,
AT5G39020, AT5G39090, AT5G39230, AT5G39365, AT5G39370, AT5G39380, AT5G39410, AT5G39535, AT5G39580, AT5G39581, AT5G39630, AT5G39785, AT5G39940, AT5G40000, AT5G40070, AT5G40250, AT5G40310, AT5G40500, AT5G40540, AT5G40600, AT5G40620, AT5G40645, AT5G40690, AT5G40720, AT5G40790

Regulon: CEJ1 binding targets
Family: AP2EREBP
Product: cooperatively regulated by ethylene and jasmonate 1
GEO sample: GSM1925063
